# dyschromatosis, ichthyosis, deafness, and atopic disease

Organism: Xenopus tropicalis
Source: Alliance of Genome Resources disease annotations
Evidence codes: IEA electronic annotation

A syndrome characterized by generalized hyperpigmentation with hypopigmented spots, ichthyosis, sensorineural hearing loss, atopic dermatitis, asthma, and allergic rhinitis that has material basis in compound heterozygous mutation in the OSBPL2 gene on chromosome 20q13.

Associated genes (1):
- osbpl2 (oxysterol binding protein like 2): implicated via orthology, IEA based on OSBPL2 (Hsa)

Identifier: DOID:0070723
Synonyms: DIDA
Parent terms: is a autosomal recessive disease; is a syndrome
